Organism: Escherichia coli K-12
Source: Gene Ontology annotations
Aspect: biological process
Evidence codes: IDA direct assay; IMP mutant phenotype

Genes annotated directly (3):
- nadR (DNA-binding transcriptional repressor/NMN adenylyltransferase NadR): involved in, IDA PMID:10464228
- nhaA (Na(+):H(+) antiporter NhaA): involved in, IDA PMID:1645730; IMP PMID:2555351
- chaA (Na(+)/K(+):H(+) antiporter ChaA): involved in, IDA PMID:16687400; IDA PMID:8496184

GO term: response to alkaline pH
Any process that results in a change in state or activity of a cell or an organism (in terms of movement, secretion, enzyme production, gene expression, etc.) as a result of a pH stimulus with pH > 7. pH is a measure of the acidity or basicity of an aqueous solution.
Identifier: GO:0010446
Synonyms: response to basic pH
Parent terms: is a response to pH
